Organism: Rattus norvegicus
Source: Gene Ontology annotations
Aspect: molecular function
Evidence codes: IBA biological aspect of ancestor; IDA direct assay

Genes annotated directly (1):
- Il9 (interleukin 9): enables, IDA PMID:7966560; IBA

GO term: interleukin-9 receptor binding
Binding to an interleukin-9 receptor.
Identifier: GO:0005140
Parent terms: is a cytokine receptor binding; is a growth factor receptor binding
